Organism: Homo sapiens
Source: Harmonizome dataset PFOCR Pathway Figure Associations 2024
Set type: pathway
Association: protein-pathway associations extracted from figures in published literature
Measurement: association by literature curation

Genes (14):
CLIP4 DOK3 GRB2 IRF3 IRF5 MYD88 NLRC5 SOST TIRAP TLR2 TLR4 TRAF3 TRAF6 TREM2

Gene set: PMC10933033__F1
Adaptor proteins mediating the signaling of TLR receptors (Pathway Figure Optical Character Recognition, )
Study: PMC10933033
Link: https://pfocr.wikipathways.org/figures/PMC10933033__F1.html
